AUACAAG
Rattus norvegicus, miEAA, miRBase Seed family mature

microRNAs (2):
rno-miR-381-3p, rno-miR-539-3p
